Organism: Saccharomyces cerevisiae S288C
Source: Gene Ontology annotations
Aspect: biological process
Evidence codes: IDA direct assay

Genes annotated directly (1):
- URH1 (trifunctional uridine nucleosidase/nicotinamide riboside hydrolase/nicotinic acid riboside hydrolase): involved in, IDA PMID:11872485; IDA PMID:12111094

Further genes annotated to more specific terms (1):
CDD1

GO term: pyrimidine nucleoside catabolic process
The chemical reactions and pathways resulting in the breakdown of one of a family of organic molecules consisting of a pyrimidine base covalently bonded to a sugar ribose (a ribonucleoside) or deoxyribose (a deoxyribonucleoside).
Identifier: GO:0046135
Synonyms: pyrimidine nucleoside breakdown; pyrimidine nucleoside catabolism; pyrimidine nucleoside degradation
Parent terms: is a pyrimidine nucleoside metabolic process; is a nucleoside catabolic process; is a pyrimidine-containing compound catabolic process
Child terms with annotated genes: pyrimidine deoxyribonucleoside catabolic process (1); pyrimidine ribonucleoside catabolic process (2)
